Gene set: Recognition
Species: Homo sapiens
Database: Harmonizome dataset HuGE Navigator Gene-Phenotype Associations
Set type: phenotype
Association: gene-phenotype associations by automated GWAS curation
Measurement: genetic association by text-mining

Genes (37):
- ADRA2B (adrenoceptor alpha 2B)
- APOE (apolipoprotein E)
- BDNF (brain derived neurotrophic factor)
- CHRNA4 (cholinergic receptor nicotinic alpha 4 subunit)
- COMT (catechol-O-methyltransferase)
- DBH (dopamine beta-hydroxylase)
- DDC (dopa decarboxylase)
- DRD1 (dopamine receptor D1)
- DRD2 (dopamine receptor D2)
- DRD3 (dopamine receptor D3)
- DRD4 (dopamine receptor D4)
- DRD5 (dopamine receptor D5)
- DTNBP1 (dystrobrevin binding protein 1)
- EFHC2 (EF-hand domain containing 2)
- GRIN2B (glutamate ionotropic receptor NMDA type subunit 2B)
- GRM1 (glutamate metabotropic receptor 1)
- HTR2A (5-hydroxytryptamine receptor 2A)
- HTR6 (5-hydroxytryptamine receptor 6)
- HTT (huntingtin)
- MAOA (monoamine oxidase A)
- MAOB (monoamine oxidase B)
- NLN (neurolysin)
- NR3C1 (nuclear receptor subfamily 3 group C member 1)
- NTRK3 (neurotrophic receptor tyrosine kinase 3)
- NTS (neurotensin)
- NTSR1 (neurotensin receptor 1)
- NTSR2 (neurotensin receptor 2)
- OXTR (oxytocin receptor)
- PINK1 (PTEN induced kinase 1)
- PSEN1 (presenilin 1)
- REST (RE1 silencing transcription factor)
- SLC6A3 (solute carrier family 6 member 3)
- SLC6A4 (solute carrier family 6 member 4)
- TH (tyrosine hydroxylase)
- TPH1 (tryptophan hydroxylase 1)
- TPH2 (tryptophan hydroxylase 2)
- ZNF804A (zinc finger protein 804A)
